congenital dyserythropoietic anemia type Ia
Rattus norvegicus, Alliance of Genome Resources disease annotations

A congenital dyserythropoietic anemia type I that has material basis in homozygous or compound heterozygous mutation in the CDAN1 gene on chromosome 15q15.2.

Identifier: DOID:0111398
Synonyms: ANEMIA, CONGENITAL DYSERYTHROPOIETIC, TYPE 1A; CDA Ia; CDAN1A; CDAN1-RELATED CONDITION; CDA type Ia
Parent terms: is a autosomal recessive disease; is a congenital dyserythropoietic anemia type I
Evidence codes: IEA electronic annotation

Associated genes (1):
- Cdan1 (codanin 1): implicated via orthology, IEA based on CDAN1 (Hsa)
